ferrous iron transmembrane transporter activity
Gallus gallus, Gene Ontology annotations

Enables the transfer of ferrous iron (Fe(II) or Fe2+) ions from one side of a membrane to the other.

Identifier: GO:0015093
Parent terms: is a iron ion transmembrane transporter activity
Aspect: molecular function
Evidence codes: IBA biological aspect of ancestor; IEA electronic annotation

Genes annotated directly (3):
- SLC11A2 (solute carrier family 11 member 2): enables, IBA; IEA
- SLC25A37 (solute carrier family 25 (mitochondrial iron transporter), member 37): enables, IBA
- SLC40A1 (solute carrier family 40 member 1): enables, IEA
